Organism: Homo sapiens
Source: miEAA, miRPathDB KEGG mature

microRNAs (122):
hsa-miR-203a-3p, hsa-miR-590-5p, hsa-miR-1298-5p, hsa-miR-4680-3p, hsa-miR-451a, hsa-miR-193a-3p, hsa-miR-744-5p, hsa-miR-214-3p, hsa-miR-133a-3p, hsa-miR-1199-3p, hsa-miR-663a, hsa-miR-195-5p, hsa-miR-142-5p, hsa-miR-125a-5p, hsa-miR-4734, hsa-miR-376c-3p, hsa-miR-224-5p, hsa-miR-223-3p, hsa-miR-330-5p, hsa-miR-34b-3p, hsa-miR-105-5p, hsa-miR-155-5p, hsa-miR-6739-5p, hsa-miR-503-5p, hsa-miR-216b-5p,
hsa-miR-221-3p, hsa-miR-6838-5p, hsa-miR-331-3p, hsa-miR-9-3p, hsa-miR-148b-3p, hsa-miR-214-5p, hsa-miR-146b-5p, hsa-miR-196b-3p, hsa-miR-28-3p, hsa-miR-4643, hsa-miR-4682, hsa-miR-365a-3p, hsa-miR-448, hsa-miR-27a-3p, hsa-miR-200a-3p, hsa-miR-3158-5p, hsa-miR-106a-5p, hsa-miR-145-5p, hsa-miR-196b-5p, hsa-miR-15b-5p, hsa-miR-6764-3p, hsa-miR-152-3p, hsa-miR-15a-5p, hsa-miR-34c-5p, hsa-miR-574-3p,
hsa-miR-550a-3p, hsa-miR-96-5p, hsa-miR-29a-3p, hsa-miR-5590-3p, hsa-miR-184, hsa-miR-93-5p, hsa-miR-22-3p, hsa-miR-19a-3p, hsa-miR-2054, hsa-miR-200b-3p, hsa-miR-585-3p, hsa-miR-518c-3p, hsa-miR-7845-5p, hsa-miR-621, hsa-miR-449a, hsa-miR-708-5p, hsa-miR-16-5p, hsa-miR-126-3p, hsa-miR-892b, hsa-miR-326, hsa-miR-34a-5p, hsa-miR-494-3p, hsa-miR-155-3p, hsa-miR-206, hsa-miR-346,
hsa-miR-143-3p, hsa-miR-378a-3p, hsa-miR-132-3p, hsa-miR-101-3p, hsa-miR-29b-3p, hsa-miR-6824-3p, hsa-miR-429, hsa-miR-1268b, hsa-miR-5197-5p, hsa-miR-1-3p, hsa-miR-21-5p, hsa-miR-24-3p, hsa-miR-541-5p, hsa-miR-124-3p, hsa-miR-6733-5p, hsa-miR-125b-5p, hsa-miR-490-5p, hsa-miR-6882-5p, hsa-miR-424-5p, hsa-miR-200c-3p, hsa-miR-7-5p, hsa-miR-3157-5p, hsa-miR-3153, hsa-miR-4795-5p, hsa-miR-2861,
hsa-let-7g-5p, hsa-miR-492, hsa-miR-26a-5p, hsa-miR-3927-5p, hsa-miR-30c-5p, hsa-miR-23b-3p, hsa-miR-668-3p, hsa-miR-875-5p, hsa-miR-624-5p, hsa-miR-128-3p, hsa-miR-20b-5p, hsa-miR-4632-3p, hsa-let-7b-5p, hsa-miR-422a, hsa-miR-1268a, hsa-miR-193b-3p, hsa-miR-497-5p, hsa-let-7a-5p, hsa-miR-10b-5p, hsa-miR-1-5p, hsa-miR-146a-5p, hsa-miR-199a-5p

microRNA set: Non-small cell lung cancer
